gait apraxia
Rattus norvegicus, Rat Genome Database disease ontology annotations

Impaired ambulation not attributed to sensory impairment or motor weakness. FRONTAL LOBE disorders; BASAL GANGLIA DISEASES (e.g., PARKINSONIAN DISORDERS); DEMENTIA, MULTI-INFARCT; ALZHEIMER'S DISEASE; and other conditions may be associated with gait apraxia.

Identifier: DOID:4260
Synonyms: Apraxia of Gait; Bruns' Apraxia of Gait; Bruns' gait apraxias; Bruns Gait Apraxia; Dyspraxia of Gait; Frontal Gait Apraxia
Parent terms: is a apraxia; is a Neurologic Gait Disorders
Evidence codes: ISO sequence orthology

Genes annotated directly (2):
- Tuba1a (tubulin, alpha 1A): ISO from ClinVar PMID:25741868
- Ercc4 (ERCC excision repair 4, endonuclease catalytic subunit): ISO from ClinVar PMID:20221251
